Leishmaniasis
Homo sapiens, Harmonizome dataset CTD Gene-Disease Associations

Leishmaniasis is a disease caused by protozoan parasites that belong to the genus Leishmania and is transmitted by the bite of certain species of sand fly (subfamily Phlebotominae). (Experimental Factor Ontology, EFO_0005044)

Link: http://ctdbase.org/detail.go?type=disease&acc=MESH:D007896
Set type: disease
Association: gene-disease associations by manual literature curation
Measurement: association by literature curation

Genes (8):
IL18, IL10, ARG1, TNF, IFNG, CRP, TNFRSF18, IL6
